# k1

Organism: Homo sapiens
Source: Enrichr library Jensen TISSUES
Set type: genes or proteins expressed in a tissue or cell type
Resource: http://tissues.jensenlab.org/

Genes (10):
- AGPAT3 (1-acylglycerol-3-phosphate O-acyltransferase 3)
- OSBP (oxysterol binding protein)
- PEX26 (peroxisomal biogenesis factor 26)
- PLA2G3 (phospholipase A2 group III)
- PLSCR2 (phospholipid scramblase 2)
- POFUT3 (protein O-fucosyltransferase 3)
- RFPL4A (ret finger protein like 4A)
- ST8SIA6 (ST8 alpha-N-acetyl-neuraminide alpha-2,8-sialyltransferase 6)
- TIMM10B (translocase of inner mitochondrial membrane 10B)
- TRIM61 (tripartite motif containing 61)
